Organism: Rattus norvegicus
Source: Gene Ontology annotations
Aspect: biological process
Evidence codes: ISO sequence orthology

Genes annotated directly (3):
- Brca2 (BRCA2, DNA repair associated): involved in, ISO
- Gata3 (GATA binding protein 3): involved in, ISO
- Robo1 (roundabout guidance receptor 1): involved in, ISO

Genes annotated directly: acts upstream of or within, ISO (4):
Cdkn2a, Zfas1, Etv4, Phb2

GO term: negative regulation of mammary gland epithelial cell proliferation
Any process that stops, prevents or reduces the rate or extent of mammary gland epithelial cell proliferation.
Identifier: GO:0033600
Synonyms: down regulation of mammary gland epithelial cell proliferation; down-regulation of mammary gland epithelial cell proliferation; downregulation of mammary gland epithelial cell proliferation
Parent terms: is a regulation of mammary gland epithelial cell proliferation; is a negative regulation of epithelial cell proliferation; is a negative regulation of multicellular organismal process
Regulates: negatively regulates mammary gland epithelial cell proliferation
